Transcription factor: MBD3 (methyl-CpG binding domain protein 3)
Species: Homo sapiens
Database: ChEA3 tissue library, brain
Content: genes co-expressed with the factor in samples of this tissue

Co-expressed genes (300):
CFL1, KHSRP, RALY, PPDPF, RPL28, HNRNPUL1, YBX1, GNB2, OAZ1, ABHD17A, FUS, FSCN1, LRP3, LMNB2, H1-10, RABL6, PCBP1, GNAI2, PTBP1, CENPB, PRPF19, SCRIB, TKT, MZT2B, EPN1,
PPP1R14B, EIF5A, PTMS, MARCKSL1, RPL35, EEF2, RGMA, PSMD3, NELFB, RPL18, TTYH1, HDGF, RPL10A, NACC1, TRIR, MAZ, TCF3, RPS16, PRMT1, RPL8, REPIN1, U2AF2, ARHGDIA, RPS15, LRRC4B,
RPL24, METRN, MLLT1, RPLP2, ATXN2L, RPL36, TMEM259, NOP53, HNRNPAB, TRIM28, BTBD2, FAU, MRPL41, ZNF358, ILF3, RPS17, RPL22, RPL32, HNRNPM, EIF4A1, SMARCD1, SLC25A6, PHB2, DVL1, RPS21,
SEPTIN9, UBE2S, AKT1, RPL19, UBE2I, UBA52, RPL11, WIZ, BTF3, FBL, CTXN1, SH3GL1, RPL38, PFN1, NME2, EMC10, RPL13, GPX1, FBXL19, SSBP4, POLR2E, B4GALT2, RPS20, RPL27A, SF3B4,
SRM, MIF, ANP32B, PCBP2, RPL7A, RPL13A, RPS28, SOX2, HMGA1, RAB1B, PKN1, LSM4, DNMT1, MED16, PABPN1, SF1, RPL12, RPL23AP42, TMEM132A, RPL27, H2AX, RPSA, RPL14, RPS23, RPS10,
RPS9, RPS26, SDF4, ARL6IP4, USF2, RANBP1, VCP, COX5A, LMNB1, GPC1, NES, FASN, MTA1, GIPC1, MAP2K2, APH1A, RPL26, DBN1, CTDNEP1, LLGL1, HS6ST1, SF3A2, CDC34, FADS2, NOTCH1,
HSF1, NUCLEOLIN, IDH2, RPL17, RPL6, FAM110A, LMF2, TTYH3, ZNF219, SERF2, STAB1, LAMP1, RPL37, ACTN4, CTB-63M22.1, INTS1, SORBS3, RPL30, EIF4H, CLTA, MCRIP1, RPS5, CSNK1E, IGDCC3, BCAR1,
ATF4, UBE2M, DUT, HNRNPD, MGAT4B, ZMIZ2, RPL37A, UBTF, CHLSN, RPS24, THOP1, BOP1, PABPC1, PDAP1, RPS2, NPRL3, PRICKLE4, RECQL4, DYNC2I2, FZR1, B4GALNT4, RPS6, RPS4X, NOTCH3, AC016739.2,
SMARCA4, GNA11, SZRD1, LZTS2, SF3A1, AP3D1, RPS13, SCAF1, HES4, RPL35A, RBM3, FBRS, SRSF9, ATP6V0C, SLC2A4RG, SBF1, TUFM, MGAT1, RPS8, DUS1L, TNRC18, C1QBP, CSNK1G2, SLC75A1, CD81,
UPF1, NACA, MXD4, RPLP1, CNIH2, LOC102724594, ADRM1, CENPV, FBXW5, PPP4C, RER1, GADD45GIP1, DDR1, DAZAP1, AC010970.2, MACROH2A1, MIDN, SH2B1, DRAP1, RPL36A, SNRPB, EEF1D, MID1IP1, TADA3, ZC3H18,
PRKCSH, CDC37, EWSR1, CCDC85B, ATP5F1E, AGRN, FUZ, UBE2D2, H3-3A, RP11-573D15.1, RAB11B, EIF3B, LRFN4, PPAN-P2RY11, MRPL12, RPL29, DTX4, CUEDC1, EHD1, RPS12P5, ZFP36L1, SURF4, CLUH, VPS51, ZNF598,
SART1, INPPL1, MRFAP1, CARHSP1, NDUFS6, EIF4G1, SERBP1, NECTIN1, GATAD2A, ERF, SNRNP70, COTL1, CSNK1D, DCAF15, MRPL4, RPS12, RBM42, EIF3F, SPINDOC, H3C12, RP11-621K7.1, FOXP4, DGCR2, PRRC2A, TELO2
